# ciliary rootlet

Organism: Homo sapiens
Source: miEAA, miRPathDB GO Cellular component mature

microRNAs (2):
- hsa-miR-6073
- hsa-miR-7852-3p
